PMC5543083-41467 2017 268 MOESM2 ESM.xlsx-Feedback Loops In E2F1 map-Unnamed 3 E2F1
Homo sapiens, Enrichr library Rummagene transcription factors

Study: PMC5543083
Set type: gene sets mined from supplementary tables of open-access papers
Resource: https://rummagene.com/

Genes (90):
AXIN2 BIRC8 CDC20 CDC25A CDK1 CDK4 CDKN1A CDKN1B CDKN2A CDKN2C CDT1 CTNNB1 CUL1 E2F1 E2F2 E2F3 E2F4 E2F5 E2F6 EED EP300 EZH2 FBXO5 FLT4 FOXA1
FOXO3 FZR1 GSK3B HDAC1 HDAC3 HIC1 HMGA1 HMGA2 KAT2B KPNA2 LEF1 MAP3K5 MAX MDM2 MGA MYBL2 NCOA3 NCOA6 NFKB1 NFKBIA PA2G4 PARP1 PCNA PEBP4 PMAIP1
POLR2A PPP1CA PPP1CC PPP2R1A PPP2R1B PPP2R2A PPP2R2B PPP2R2C PPP2R2D PRMT2 PTPA QKI RB1 RBBP4 RBBP8 RBL1 SFN SIAH1 SIRT1 SIVA1 SKP1 SKP2 SMAD4 SNAI1 SNAI2
SP1 SP3 SRC TCF4 TP53 TRAF1 TWIST1 UHRF2 XIAP YWHAB YWHAE YWHAG YWHAQ ZEB1 ZEB2
